Relations of Homo sapiens GABARAPL2 in MSigDB transcription factor motif sets, through Pathway Commons

GABARAPL2 has its expression controlled by AR; ATF2; BPTF; EGR4; ELK1; ESR1; FOXF2; FOXO4; GTF2A1; GTF2A2; HOXA4; MAZ; NFIL3; ONECUT1; OR5I1; PITX2; POU2F1; PPARA; RFX1; SP1; TAL1; TCF3; TCF4.